# epigenetic programing of male pronucleus

Organism: Homo sapiens
Source: Gene Ontology annotations
Aspect: biological process
Evidence codes: IBA biological aspect of ancestor; IEA electronic annotation; ISS sequence or structural similarity

The global programming of epigenetic modifications in the male pronucleus of the newly fertilized zygote. The most major change in the paternal genome is DNA demethylation, which takes place before the first cell division.

Genes annotated directly (3):
- METTL23 (methyltransferase 23, arginine): acts upstream of positive effect, ISS
- STPG4 (sperm-tail PG-rich repeat containing 4): involved in, ISS; IBA; IEA
- TET3 (tet methylcytosine dioxygenase 3): involved in, ISS; IEA

Identifier: GO:0044727
Synonyms: epigenetic reprograming of male pronucleus; epigenetic reprograming of paternal genome in zygote
Parent terms: is a epigenetic programming in the zygotic pronuclei
